Organism: Mus musculus
Source: Alliance of Genome Resources curated wild-type expression
Aspect: anatomical structure

Genes expressed here (6):
- Upk1b (uroplakin 1B): (TS24, immunohistochemistry) PMID:35648290; (TS24, RNA in situ) PMID:35648290; 9 more
- Foxa2 (forkhead box A2): (TS25, immunohistochemistry) PMID:25968320
- Trp63 (transformation related protein 63): (TS26, immunohistochemistry) PMID:35648290; (TS22, RNA in situ) PMID:35648290; 12 more
- Krt5 (keratin 5): (TS25, immunohistochemistry) PMID:25968320
- Upk3a (uroplakin 3A): (TS24, immunohistochemistry) PMID:25968320
- Lgals3 (lectin, galactose binding, soluble 3): (TS24, immunohistochemistry) PMID:39798644

Structure: intermediate cell layer of bladder urothelium
The intermediate cell layer of bladder urothelium (syn: suprabasal cell layer of  bladder urothelium) (TS:22-TS:28) is the 1-2 cell epithelial layer located between the superficial layer and the basal layers, comprised of intermediate cells of bladder urothelium at TS:22. From TS:23-TS:28 is comprised of intermediate cells and Krt5-expressing basal cells of bladder urothelium.
Identifier: EMAPA:36073
Parent terms: part of urothelium of bladder
